# cholest-5-ene-3-beta,7-alpha-diol 3-beta-dehydrogenase activity

Organism: Macaca mulatta
Source: Gene Ontology annotations
Aspect: molecular function
Evidence codes: IEA electronic annotation

Catalysis of the reaction: NAD+ + 7-alpha-hydroxycholesterol = NADH + H+ + 7-alpha-hydroxycholest-4-en-3-one.

Genes annotated directly (1):
- HSD3B7 (hydroxy-delta-5-steroid dehydrogenase, 3 beta- and steroid delta-isomerase 7): enables, IEA

Identifier: GO:0047016
Parent terms: is a oxidoreductase activity, acting on the CH-OH group of donors, NAD or NADP as acceptor
